# GO0019216 regulation of lipid metabolic process

Organism: Mus musculus
Source: miEAA, miRWalk GO mature

microRNAs (17):
- mmu-miR-301b-3p
- mmu-miR-19b-3p
- mmu-miR-27a-3p
- mmu-miR-143-3p
- mmu-miR-124-3p
- mmu-miR-145a-5p
- mmu-let-7b-5p
- mmu-miR-297a-5p
- mmu-miR-15a-5p
- mmu-miR-7b-5p
- mmu-miR-340-5p
- mmu-miR-190a-5p
- mmu-miR-206-3p
- mmu-let-7d-5p
- mmu-miR-362-5p
- mmu-miR-223-3p
- mmu-miR-181a-5p
